Transcription factor: FOXO4 (forkhead box O4)
Species: Homo sapiens
Database: ChEA3 tissue library, hematopoietic
Content: genes co-expressed with the factor in samples of this tissue

Co-expressed genes (300):
FKBP8, TMCC2, UBXN6, RBM38, YPEL4, EPB41, STK11, DMTN, R3HDM4, SLC2A1, SLC4A1, CDC34, FURIN, UBAP1, BCL2L1, TMEM63B, OSBP2, MAP2K3, TNS1, FZR1, EIF2AK1, XPO7, BSG, ACHE, SLC25A39,
NATD1, WDTC1, MAF1, GYPC, DNAJB2, TBC1D22B, TRIM10, PIM1, PPP2R5B, JAZF1, MED25, HDGF, EPB42, GUK1, UBALD1, PIGQ, GLRX5, PHOSPHO1, RANBP10, SLC6A9, HECTD4, SLC6A8, ALAS2, RAP1GAP, TRAK2,
PNPLA2, HEMGN, SH3BP5L, SLC36A1, PAQR9, RAB3IL1, ATOSB, HBB, FHDC1, MKNK2, WDR81, CPEB4, KLHDC8A, SLC25A37, FAM117A, KLF13, KLF1, ORMDL3, PBX2, HBA2, TSC22D4, AKAP8L, EHBP1L1, CDKN1B, ZNF653,
NHLRC4, CHST2, SLC30A1, STRADB, H1-0, DCAF15, BAG6, TMBIM1, SLC22A23, ANAPC2, RNF10, FECH, NUDT4B, NUDT4P2, HBM, GSK3A, ZER1, GYPA, ULK1, HBD, RNF123, CCDC71L, SH3GLB2, SPTB, LRP10,
KHNYN, ZNF777, REXO1, ABCB10, GRK6, USP12, AQP1, BBC3, PLEKHM2, GTPBP1, AP2A1, ANK1, FBRS, CLK3, LPIN2, SRXN1, MKRN1, WASH5P, GYPB, WNK1, ABCB6, SCYL1, CPOX, HBA1, CHPF2,
PPP3R1, PPP1R9B, NDOR1, ARHGEF2, CIC, TRIM58, RILP, ALAD, PLEK2, MICAL2, EPOR, GNB2, KDM5C, TMOD1, HIRA, GRINA, ZBTB7B, DHRS13, MGAT4B, ISY1-RAB43, ATXN7L3, SLC1A5, GMPR, GABARAPL1, UBE2H,
RIOK3, NEURL4, MARCHF8, SELENBP1, FBXO30, NCEH1, TET3, CTC-756D1.1, MARK2, TESC, MBD6, PCBP1, RP11-468E2.6, TSPAN17, USP20, PNP, HK1, RAB6B, MIMS2, ELMO3, RHAG, USP19, MOB2, SUN2, ATXN2L,
RP11-1212A22.1, TOP1, TLCD4, ADD1, DCAF12, NUDT4, CHMP4B, RP3-465N24.5, RP11-958N24.1, HNRNPL, NFIX, SERPINH1P1, HNRNPUL1, PPP1R15A, ADIPOR1, UBTF, MAZ, HMBS, SLC7A5, PNPLA6, MXI1, RAB5C, CLASRP, SBNO2, KRT1,
DNM2, RIPOR3, ANKRD9, RP11-372E1.7, IFIT1B, ARHGAP23, PKD1P1, BRD2, IGFALS, CITED2, TUBB2A, ARVCF, KAT2B, PPP1R12C, ZNF598, FBXO7, CAPN1, AHSP, MFN2, INPPL1, LDB1, CREG1, UBALD2, ZFAND3, MRGPRE,
VN1R42P, MAN2A2, STK40, ABHD17A, RPL23AP42, PRRC2A, TMEM259, CLCN7, SPTA1, CALM3, RHCE, ACADS, CARM1, KLF16, SNCA, RAB35, RP11-730A19.9, RNF11, CNOT3, ARHGEF37, RNF182, ZC3H3, SENP3, KIF26A, AQP3,
NUTM2A, HSF1, AMDHD2, TENT5C, TEPSIN, PPP6R1, KEL, ZNF646, ZDHHC3, H1-10, TSPAN5, MAFG, RALY, MTCH1, XK, SIAH2, USF2, STOM, MIGA2, ZBTB22, ARRB2, OMP, PKDCC, NBEAL2, SLC6A19,
SOFU1, EHD1, BPGM, TNIP1, ATP6V0C, PHF1, SF3A2, ZNF865, KLF3, EGLN2, BLVRB, ACADVL, ZNF768, RNF166, FMNL1, GRK2, PARP10, CPSF1P1, RP11-343C2.11, MYL4, TNXB, DDX39B, ESRRA, SCAF1, SBF1
